# HMG20B (high mobility group 20B)

Organism: Homo sapiens
Source: ChEA3 tissue library, other lower GI
Content: genes co-expressed with the factor in samples of this tissue

Co-expressed genes (300):
CDC37 RALY TCF25 GNB2 ID3 PTOV1 POLRMT RPS28 FAAP20 YIPF2 RBM10 FKBP8 SCAMP4 SMARCA4 CHLSN MBD3 SLC75A1 PPP2R1A PDAP1 FAM234A XAB2 ARF5 ARFIP2 EDF1 NCAPH2
RANBP3 ISYNA1 HSPB1 CDK11B PI4KB HNRNPM ATP5F1D RUVBL2 SPOUT1 EMC10 BSG RPL27A MAN1B1 RPS15 TELO2 NUDC AUP1 SELENOW PGLS GTF2F1 ABCF1 VPS28 CARS2 TUBB4B PRKCSH
UBXN6 CORO1B COX4I1 MRPS26 ECI1 TIMM44 SART1 TECR SEZ6L2 CISD3 COX7C DHX30 GPS1 FKBP2 FASTK SSR4 OTUB1 PTPA COPE TCOF1 CENPB ATP5IF1 NR1H2 TBC1D10B NFIC
MDK NAGK RABL6 BUD23 EIF3C COX5B GOLGA2 CXXC1 DYNLL1 WDR13 FAU RPL36 PHPT1 MAPK9 SPPL2B MRPL41 GNPTG TMA7 CHID1 INO80B BTBD2 PET100 ELOB NDUFA2 NPDC1
TBL3 SFSWAP BCAP31 CIRBP GATD1 BRD4 IER2 E4F1 MAP2K7 RPL37 POLR2I OAZ1 TRAPPC5 GADD45GIP1 ATP13A1 AP3D1 NDUFA3 DDX27 ASPSCR1 EMX2 EIF2S2 BRD3 GUK1 PQBP1 PSMC3
CST3 NDUFS5 RFX1 MCRS1 RPL34 ANKRD11 UBXN11 DPP7 MEA1 ZNHIT1 COX6A1 BLOC1S1 HSF1 ATP5MF MZT2B TBCA SSU72 FASTKD4 EEF1D ARFGAP1 HM13 IFT27 MZT2A MRPL55 POLR3H
IRF3 CLPTM1L NMT1 TADA3 CHMP2A NDUFA13 UQCRQ SNU13 BCAT2 CIAO3 LSM7 CD151 XRCC1 WDR45 PIGQ FAM89B BSCL2 RAB13 HSPBP1 NDUFV3 SNRPD3 UQCR10 RPL23A NRDE2 GSTP1
COX6B1 SURF6 NDUFS8 PSMC5 C1orf35 PRPF6 CSNK1D STRA13 TMEM219 NAA38 MAF1 AURKAIP1 IDH3G NDUFB10 PSMD4 RRP7A EIF1 YJU2B NDUFB8 COPS6 COMMD4 ERGIC3 DDX41 RPS9 ZFTRAF1
KDM4B RPL38 ID1 NELFE UBL5 SPSB3 PARK7 RPS21 ATP5MC2 RPL36AL SPACA9 SYF2 SRP14 DALRD3 EIF3G KDELR1 BEX3 PFDN5 MVB12A NME3 DDX54 SSBP4 NDUFB9 U2AF1L4 RPL29
PDCD11 RNPS1 MRPS21 RAB11B OCEL1 SHARPIN POLR2L JTB NAA10 OST4 ELAC2 NDUFA11 SF3B2 DRG2 CLTA FAM32A MACROD1 RPL19 KRTCAP2 NME2 COQ4 NDUFB7 UQCR11 PELP1 NELFB
MRPL57 KIF22 TMEM258 RHBDD3 ARFGAP2 INTS11 PHYHD1 ERP29 COX6C CNPY3 MYL6B DDX56 SGTA CRIP2 SERF2 GPAA1 SSBP3 ROMO1 DMWD PPDPF PSMG3 PRKRIP1 CD63 TRMT112 METTL26
GPR108 DUS1L TMA16 NDUFAF3 EIF4E2 CCDC174 NDUFB11 CD320 NMRAL1 MED16 ZNF282 TXN2 STUB1 GMPPA RPS19BP1 POLR2J VKORC1 PSMA7 TJAP1 PPP1R37 MRPL52 OGFOD3 CNPY2 MRPL28 BANF1
